Organism: Homo sapiens
Source: Harmonizome dataset CCLE Cell Line Proteomics
Set type: cell line
Association: gene-cell line associations by differential expression of genes across cell lines
Measurement: protein expression by mass spectrometry

Genes (312):
AP1S3, KIF16B, CORO6, ZXDC, TNFRSF10B, PNKD, PKHD1L1, GPALPP1, DDX12P, TBC1D9, AATF, GALNT10, METTL5, CHST12, SLC25A33, DENND11, TRADD, ZSCAN21, CREG1, COBL, TUFT1, IQCB1, ANTXR1, ERI3, FGD6,
SPHK2, PIK3C2B, HMG20B, IST1, SDCCAG8, PLTP, SASS6, JAK3, MAP1LC3B2, NDUFV1, LENG9, DCP1B, PDRG1, PPP1R35, POLA2, CYB561, ATXN7L3, IDE, REPS2, CNN3, SLC38A12, EIF4ENIF1, ACP6, EIF4G1, BIRC5,
NECTIN1, ACTB, MIER2, TMF1, ST6GAL1, RPL10, OLA1, H1-10, PDHX, PHC3, ROCK1, MYO1B, CRCP, RPL32, NELFA, MZT1, SMC3, MLXIP, ALPL, IGSF8, RWDD2B, FADD, HLA-B, TRMT13, PCNP,
BOLA3, HNRNPDL, ATXN7L1, CSTF1, CEP44, DTX2, RPLP2, WIPF2, DYRK1A, RPL15, HID1, CEP128, SUCO, LYPD3, BST2, DNAJC12, SCN11A, EMC10, GMPPA, SLC41A3, CORO2A, EIF5B, NUP50, TUBB2A, CYB5A,
CPNE5, PTRHD1, GGNBP2, ZNF362, PCBD1, TFAP2B, MOCS2, SLC25A1, HIVEP2, POLR1D, PTGS1, HLA-A, SUCLG1, HAX1, RNF7, PALS1, MTX3, PATJ, PSRC1, ASH2L, BORCS6, CHMP2B, LDHA, UFD1, DDX1,
MNAT1, PDSS1, ING4, ABCA1, FNDC3B, ARL4C, VAT1L, HNMT, NRIP1, GPD2, RIC1, MEAK7, NEK7, PRKCSH, SLC25A15, STEAP1, PRUNE2, GFM1, CAPN15, SLC29A1, ASPSCR1, KIAA1549, RPS6KA4, TANGO2, MRS2,
INSL6, GSS, ATRX, ZNF444, VGLL1, EIF4G2, ZMAT2, NFIX, HNRNPF, CHFR, PM20D2, LUC7L, JMJD8, PSMB7, MACROD1, CTIF, NUCB2, STX17, FKBP3, FOXK2, TMEM184C, KRT2, ZBTB24, ZFC3H1, KIAA1191,
ARNT, MTFMT, RAB25, MITF, GHDC, UBN2, CCDC77, APOC1, ARB2A, POF1B, XPO1, LRRC59, RC3H1, FAM50B, SPTBN2, TSC22D3, RBM14, ALG11, FXR1, APPL1, BCAT1, CDC40, CLPTM1, ADNP, CTSL,
PRDM10, SPCS1, CLEC11A, FYN, CKAP4, CCDC167, CLN8, EIF3F, UGP2, CARHSP1, GNG12, CDK5RAP2, ENSA, BRCA1, UTP20, CLIC3, CYB561A3, NUDT21, ZFHX4, OPA3, CHMP6, ZNF91, QSOX2, SEMA7A, CCDC14,
EPHA6, SPRED1, HDAC6, KRT13, RPS17, ZRSR2, CNP, C12orf43, PDCD4, MAP3K20, ANKRD49, ATXN2L, STT3B, SLC52A2, FBXO21, PRKD2, PLD2, LYRM4, GAB1, HSPA4L, LDAF1, ATAD2, PFDN6, CALCOCO2, PRPF40B,
RHOJ, SDHB, NFE2L2, MTDH, TMEM131L, LRCH4, NOLC1, AKR1B1, TSC22D4, LIAT1, PDLIM7, MIA2, RBSN, TMEM94, CHAF1A, PDIA3, LONP1, CDKN2A, UROD, CPA4, PIAS4, ABLIM2, SELENOH, METTL17, MLF2,
COX6A1, PRADC1, C6orf132, FCHSD1, ANXA5, CIC, DDRGK1, CHRNE, HGH1, TRAPPC10, PPTC7, FGFR1OP2, FCSK, MTCO2P12, DNAJC25, RMDN2, RBMX2, TSPAN1, PIP5K1A, VAC14, WDR36, RAVER1, AMZ2, EHMT2, ANKH,
PSMD2, NT5C, PAK1IP1, ZC3H7B, PEX19, USP42, IFIT2, CDC37L1, WDR5, PSG3, MRPL4, MPLKIP

Gene list: RERFLCMS_LUNG
Lung Adenocarcinoma cell line (Cancer Cell Line Encyclopedia)
Link: https://depmap.org/portal/cell_line/RERFLCMS_LUNG
